Platelets
Homo sapiens, ImSig immune signatures

Genes (42):
ABLIM3, ALOX12, ARHGAP6, ASAP2, BEND2, CALD1, CLEC1B, CTDSPL, CTTN, DNM3, EGF, ELOVL7, ENDOD1, FHL1, GNAZ, GUCY1A1, GUCY1B1, ITGB5, JAM3, LOC100130938, LTBP1, MFAP3L, MMRN1, MYLK, PCSK6,
PDE5A, PEAR1, PLOD2, PROS1, PRTFDC1, PTGS1, RHOBTB1, SELP, SH3BGRL2, SLC24A3, SPX, STON2, TDRP, TGFB1I1, TNFSF4, TRBV27, WASF3
